autonomic nervous system disease
Homo sapiens, DISEASES (Jensen lab), knowledge channel; confidence from 1 to 5

A peripheral nervous system disease that is located in the autonomic nervous system.

Identifier: DOID:11465
Synonyms: ANS (autonomic nervous system) diseases; ANS Disease; ANS diseases; Autonomic Central Nervous System Diseases; Autonomic Disease; Autonomic Diseases
Parent terms: is a peripheral nervous system disease
Child terms with annotated genes: congenital central hypoventilation syndrome (1); paroxysmal extreme pain disorder (1); Primary Dysautonomias (5)

Genes annotated directly (2):
- PHOX2B (paired like homeobox 2B): confidence 5, MedlinePlus
- SCN9A (sodium voltage-gated channel alpha subunit 9): confidence 5, MedlinePlus

Further genes annotated to more specific terms (5):
- DBH (dopamine beta-hydroxylase)
- ATXN2 (ataxin 2)
- SNCA (synuclein alpha)
- ELP1 (elongator acetyltransferase complex subunit 1)
- COQ2 (coenzyme Q2, polyprenyltransferase)
